Phenotype: increased cell population proliferation in retina
Species: Xenopus tropicalis
Database: Xenbase phenotype annotations
Description: An increased occurrence of cell population proliferation in retina.
Identifier: XPO:0135065

Genes whose perturbation gives this phenotype (2):
- rb1 (retinoblastoma 1): CRISPR PMID:27739525
- rbl1 (retinoblastoma-like 1): CRISPR PMID:27739525
